# hsa-miR-633

Organism: Homo sapiens
Source: Harmonizome dataset MiRTarBase microRNA Targets
Set type: microRNA
Association: target gene-microRNA associations from low-throughput or high-throughput microRNA targeting studies
Measurement: association by data aggregation

microRNA 633. microRNAs (miRNAs) are short (20-24 nt) non-coding RNAs that are involved in post-transcriptional regulation of gene expression in multicellular organisms by affecting both the stability and translation of mRNAs. miRNAs are transcribed by RNA polymerase II as part of capped and polyadenylated primary transcripts (pri-miRNAs) that can be either protein-coding or non-coding. The primary transcript is cleaved by the Drosha ribonuclease III enzyme to produce an approximately 70-nt stem-loop precursor miRNA (pre-miRNA), which is further cleaved by the cytoplasmic Dicer ribonuclease to generate the mature miRNA and antisense miRNA star (miRNA*) products. The mature miRNA is incorporated into a RNA-induced silencing complex (RISC), which recognizes target mRNAs through imperfect base pairing with the miRNA and most commonly results in translational inhibition or destabilization of the target mRNA. The RefSeq represents the predicted microRNA stem-loop. [provided by RefSeq, Sep 2009] (NCBI Entrez Gene Database, 693218)

Genes (1):
TGFB1

Link: http://mirtarbase.mbc.nctu.edu.tw/php/detail.php?mirtid=MIRT006499
